# pyrimidine ribonucleoside monophosphate metabolic process

Organism: Arabidopsis thaliana
Source: Gene Ontology annotations
Aspect: biological process
Evidence codes: TAS traceable author statement

The chemical reactions and pathways involving pyrimidine ribonucleoside monophosphate, a compound consisting of a pyrimidine base linked to a ribose sugar esterified with phosphate on the sugar.

Genes annotated directly (1):
- PYR6 (P-loop containing nucleoside triphosphate hydrolases superfamily protein): acts upstream of or within, TAS PMID:9576794

Further genes annotated to more specific terms (11):
- AT3G54470 (uridine 5'-monophosphate synthase / UMP synthase (PYRE-F) (UMPS))
- CARA (carbamoyl phosphate synthetase A)
- PYR4 (pyrimidin 4)
- PYRB (PYRIMIDINE B)
- PYRD (pyrimidine d)
- UK/UPRT1 (uridine kinase/uracil phosphoribosyltransferase 1)
- UKL2 (uridine kinase-like 2)
- UKL3 (uridine kinase-like 3)
- UKL4 (uridine kinase-like 4)
- UKL5 (uridine kinase-like 5)
- UPP (uracil phosphoribosyltransferase)

Identifier: GO:0009173
Synonyms: pyrimidine ribonucleoside monophosphate metabolism
Parent terms: is a pyrimidine nucleoside monophosphate metabolic process
Child terms with annotated genes: pyrimidine ribonucleoside monophosphate biosynthetic process (11); CMP metabolic process (5); UMP metabolic process (11)
